# negative regulation of neuron apoptotic process

Organism: Canis lupus familiaris
Source: Gene Ontology annotations
Aspect: biological process
Evidence codes: IBA biological aspect of ancestor; IEA electronic annotation

Any process that stops, prevents, or reduces the frequency, rate or extent of cell death by apoptotic process in neurons.

Genes annotated directly (2):
- FAIM2 (Fas apoptotic inhibitory molecule 2): involved in, IBA
- TMBIM1 (transmembrane BAX inhibitor motif containing 1): involved in, IBA

Genes annotated directly: involved in, IEA (31):
- CHL1 (cell adhesion molecule L1 like)
- CITED1 (Cbp/p300 interacting transactivator with Glu/Asp rich carboxy-terminal domain 1)
- EN1 (engrailed homeobox 1)
- EN2 (engrailed homeobox 2)
- FGF20 (fibroblast growth factor 20)
- FOXB1 (forkhead box B1)
- FZD9 (frizzled class receptor 9)
- GDNF (glial cell derived neurotrophic factor)
- IL27RA (interleukin 27 receptor subunit alpha)
- ISL1 (ISL LIM homeobox 1)
- KIF14 (kinesin family member 14)
- MT-III (transcription initiation factor TFIID subunit 4)
- NDNF (neuron derived neurotrophic factor)
- NFATC4 (nuclear factor of activated T cells 4)
- NPPC (natriuretic peptide C)
- NTRK1 (neurotrophic receptor tyrosine kinase 1)
- PINK1 (PTEN induced kinase 1)
- PLA2G3 (phospholipase A2 group III)
- PLXND1 (plexin D1)
- POU4F1 (POU class 4 homeobox 1)
- PPT1 (palmitoyl-protein thioesterase 1)
- PRKCI (protein kinase C iota)
- PRKN (parkin RBR E3 ubiquitin protein ligase)
- SEMA3E (semaphorin 3E)
- SIX4 (SIX homeobox 4)
- SLC1A1 (solute carrier family 1 member 1)
- SOD2 (superoxide dismutase 2)
- TMBIM4 (transmembrane BAX inhibitor motif containing 4)
- TOX3 (TOX high mobility group box family member 3)
- UNC5B (unc-5 netrin receptor B)
- ZFP91 (ZFP91 zinc finger protein, atypical E3 ubiquitin ligase)

Genes annotated directly: involved in, IBA; IEA (6):
- AGAP2 (ArfGAP with GTPase domain, ankyrin repeat and PH domain 2)
- BDNF (brain derived neurotrophic factor)
- CRLF1 (cytokine receptor like factor 1)
- NGF (nerve growth factor)
- NTF3 (neurotrophin 3)
- NTF4 (neurotrophin 4)

Further genes annotated to more specific terms (8):
- HIF1A (hypoxia inducible factor 1 subunit alpha)
- ZPR1 (ZPR1 zinc finger)
- CTNNB1 (catenin beta 1)
- WNT1 (Wnt family member 1)
- FZD1 (frizzled class receptor 1)
- ATF4 (activating transcription factor 4)
- VPS54 (VPS54 subunit of GARP complex)
- HYOU1 (hypoxia up-regulated 1)

Identifier: GO:0043524
Synonyms: down regulation of neuron apoptosis; down-regulation of neuron apoptosis; downregulation of neuron apoptosis; negative regulation of programmed cell death, neurons
Parent terms: is a negative regulation of apoptotic process; is a regulation of neuron apoptotic process
Regulates: negatively regulates neuron apoptotic process
Child terms with annotated genes: negative regulation of oxidative stress-induced neuron intrinsic apoptotic signaling pathway (7); negative regulation of endoplasmic reticulum stress-induced neuron intrinsic apoptotic signaling pathway (2); negative regulation of motor neuron apoptotic process (3)
